NRF1 (nuclear respiratory factor 1)
Homo sapiens, ChEA3, Enrichr query co-occurrence library

Content: the 300 genes that most often appear with the factor in gene lists submitted for enrichment analysis

Co-occurring genes (296):
NCOA3 MYC EGR1 POLR1B LRIG1 BHLHE40 PDPK1 AURKB SP1 CTCF TCF12 FANCA CREB1 TRAF3 HNRNPU FOXP1 TCF7L2 YY1 RREB1 JARID2 SRCAP JUN PXDN NR3C1 EPRS1
EZH2 HHAT MAX UBTF EFNA2 SIN3A DDR2 SMAD3 NFKB1 PIGU PITRM1 NFIB POLR1G ZFHX3 RUNX1 HOOK2 CTDSP2 POU2F1 FEM1C NFIC STAT3 KPNB1 DHX15 E2F1 MELTF
ARID1A NR5A1 PKN1 FOS KLF6 MXI1 SRSF1 IGF1R TMPO MRPS7 DHX8 ETS1 HSPA8 ZMYND8 FOSL2 HIF1A CUX1 ETV6 LMNB1 CHD2 PRNP NIPBL RARA TBL1XR1 FGFR1
DNMT1 CELSR1 EP300 PIK3R1 SMAD2 NFIA NR2C2 MYB ACTB SMAD4 SP3 FOXO3 ZBTB7A MYBL2 CHD6 LCOR ATF3 SREBF1 RBPJ ILF3 CHEK2 HNRNPD WEE1 ETS2 CREBBP
MCM6 NCOR2 DST TEAD1 NFYA DLEC1 ZMIZ1 MTF2 ARID1B ZNF148 CHD7 IRF1 KIF11 TOP2A MCM4 VEGFA HOOK1 MCM7 TGIF1 SRSF7 GNPDA1 HSPA9 DYRK1A ELF2 TRIM28
ARID5B PTK2 SFPQ NFAT5 MCM3 DMTF1 PABPC1 CREM YBX1 GTPBP4 ZEB1 STAT1 MRTFA AURKA TCF7L1 NCOA1 JUND NOP56 TARDBP KLF4 MRPS12 TSC22D1 NASP MATR3 CEBPB
PATZ1 PMEPA1 BPTF ATXN1 CDC20 CDK6 TRIO NEDD4L RXRA DTL PLPPR3 KLF5 MYH9 FOXK1 CHD9 SYNCRIP BRIP1 RBM39 TRIM24 CCND1 NUCLEOLIN ARNT HMGB1 DUSP6 ARID2
BRD2 CUL1 DIDO1 RRM2 SMC4 CDKN1A PBX1 PRKCSH YWHAZ SRSF3 JUNB HDAC4 REST NCOR1 MEF2D BCOR SGK1 MSH6 ATP2A2 USF2 HMGB2 SRSF2 KLF9 BCLAF1 SOX4
ATF4 WAC DNPEP MBNL1 WNK1 FOXM1 MAT2A MCM5 POLR2A EIF5 E2F3 HNRNPK SREBF2 USP7 HNRNPM FUBP1 PUM1 NAV2 BRCA1 KAT6B CSNK1A1 ITM2C RERE PCBP1 SUZ12
PTBP1 ZEB2 H2AX TOP1 TUBB2A ELK4 PSMA7 CDCA8 NFYB CCNB1 POPDC1 GATD3 JADE1 MCL1 FYN BCL6 TLE4 KMT2A LBR MED13L PKM EWSR1 NUP153 SRF IVNS1ABP
FRYL CENPA PTMA CELF1 KIF1B KLF3 RNASE3 AGO2 PARP1 CCNA2 CTBP2 GSK3B KLF7 NFE2L2 FOXO1 NSD2 PAFAH1B1 SP4 KLF10 TRIB1 FEN1 NOTCH1 BACH2 ENO1 KLF13
AHNAK SETD2 PTEN CD44 CITED2 PUM2 EPAS1 HMGA1 CDC5L SMARCA2 BTG2 NCOA2 CISD2 PRC1 IRS2 FOXN3 HSP90AA1 GDNF RELA XPO1 ECT2
